Organism: Rattus norvegicus
Source: Gene Ontology annotations
Aspect: biological process
Evidence codes: ISO sequence orthology

Genes annotated directly (1):
- Zmpste24 (zinc metallopeptidase STE24): acts upstream of or within, ISO

Further genes annotated to more specific terms (2):
Fgfr1, Gmnn

GO term: regulation of mitotic cell cycle DNA replication
Any process that modulates the frequency, rate or extent of mitotic cell cycle DNA replication.
Identifier: GO:1903463
Synonyms: regulation of DNA replication involved in S phase involved in mitotic cell cycle; regulation of DNA replication involved in S-phase involved in mitotic cell cycle; regulation of mitotic nuclear cell cycle DNA replication
Parent terms: is a regulation of mitotic cell cycle; is a regulation of nuclear cell cycle DNA replication
Regulates: regulates mitotic DNA replication
Child terms with annotated genes: negative regulation of mitotic cell cycle DNA replication (1); positive regulation of mitotic cell cycle DNA replication (1); regulation of mitotic DNA replication initiation (1)
